# positive regulation of amyloid fibril formation

Organism: Canis lupus familiaris
Source: Gene Ontology annotations
Aspect: biological process
Evidence codes: IEA electronic annotation

Any process that activates or increases the frequency, rate or extent of amyloid fibril formation.

Genes annotated directly (2):
- PSEN1 (presenilin 1): involved in, IEA
- USP8 (ubiquitin specific peptidase 8): involved in, IEA

Identifier: GO:1905908
Synonyms: up regulation of amyloid fibril formation; up-regulation of amyloid fibril formation; upregulation of amyloid fibril formation
Parent terms: is a positive regulation of protein metabolic process; is a positive regulation of supramolecular fiber organization; is a regulation of amyloid fibril formation
Regulates: positively regulates amyloid fibril formation
